Organism: Homo sapiens
Source: CellMarker 2.0
Tissue: Endometrium
Condition: Endometrial Cancer

Marker genes (4):
- SSR4 (signal sequence receptor subunit 4): experiment (PMID 35296668)
- XBP1 (X-box binding protein 1): experiment (PMID 35296668)
- PRDM1 (PR/SET domain 1): experiment (PMID 35296668)
- MZB1 (marginal zone B and B1 cell specific protein): experiment (PMID 35296668)

Cell type: Plasma cell, Endometrium, Endometrial Cancer
Cell Ontology: CL:0000786
Papers: Tertiary lymphoid structures critical for prognosis in endometrial cancer patients. Nature communications 2022 (PMID 35296668)
